Relations of Homo sapiens LINGO1 in curated interaction databases, through Pathway Commons

LINGO1 interacts with ACAD9 (BioGRID) [PMID 33961781]; APP (IntAct) [PMID 22133804, 32814053]; C1QTNF7 (BioGRID) [PMID 33961781]; CCDC185 (IntAct/BioGRID) [PMID 28514442, 33961781]; CCL3 (BioGRID) [PMID 33961781]; CLEC12B (BioGRID) [PMID 33961781]; CLEC4A (BioGRID) [PMID 33961781]; CNPY3 (BioGRID) [PMID 33961781]; DNAJC25 (BioGRID) [PMID 33961781]; EFEMP2 (IntAct/BioGRID/HPRD) [PMID 16189514]; EGFR (IntAct/DIP) [PMID 17726113]; FAM241A (IntAct/BioGRID) [PMID 28514442, 33961781]; FBLN1 (IntAct/BioGRID) [PMID 32296183]; FBXO2 (BioGRID) [PMID 33961781]; FBXW7 (IntAct/BioGRID/HPRD) [PMID 16169070]; FRS3 (IntAct/BioGRID) [PMID 32296183]; GJD3 (BioGRID) [PMID 34079125]; GOLGA2 (IntAct/BioGRID) [PMID 25416956]; H2AC20 (IntAct/BioGRID) [PMID 28514442, 33961781]; HSD3B7 (IntAct/BioGRID) [PMID 32296183]; INS (BioGRID) [PMID 33961781]; KRTAP10-1 (BioGRID) [PMID 32296183]; KRTAP4-12 (IntAct/BioGRID/HPRD) [PMID 16189514]; KRTAP5-6 (IntAct/BioGRID) [PMID 32296183]; KRTAP5-9 (IntAct/BioGRID) [PMID 32296183].
LINGO1 interacts with KRTAP9-2 (IntAct/BioGRID) [PMID 32296183]; LCN6 (BioGRID) [PMID 33961781]; LGALS8 (BioGRID) [PMID 33961781]; LINGO2 (IntAct/BioGRID) [PMID 28514442, 33961781]; LMAN2L (IntAct/BioGRID) [PMID 28514442, 33961781]; LRFN4 (IntAct/BioGRID) [PMID 28514442, 33961781]; LY86 (BioGRID) [PMID 33961781]; MACO1 (IntAct/BioGRID) [PMID 32296183]; MAPT (IntAct) [PMID 35063084]; MSMB (BioGRID) [PMID 33961781]; NGFR (BIND/IntAct/BioGRID/HPRD) [PMID 14966521, 20659559, 25666623]; NGLY1 (IntAct/BioGRID) [PMID 28514442, 33961781]; NRROS (IntAct/BioGRID) [PMID 28514442, 33961781]; NTM (IntAct/BioGRID) [PMID 32296183]; NTRK3 (BioGRID) [PMID 33961781]; PCDHB11 (IntAct/BioGRID) [PMID 28514442, 33961781]; POMP (BioGRID) [PMID 33961781]; PON2 (IntAct/BioGRID) [PMID 26186194, 28514442, 33961781]; PSMG2 (IntAct/BioGRID) [PMID 28514442, 33961781]; RTN4R (BIND/IntAct/BioGRID/HPRD) [PMID 14966521, 25666623]; SGCB (BioGRID) [PMID 33961781]; SHANK3 (IntAct/BioGRID) [PMID 21653829]; SLC27A6 (BioGRID) [PMID 33961781]; SLC5A11 (IntAct/BioGRID) [PMID 28514442, 33961781]; SPAG5 (IntAct/BioGRID) [PMID 25416956].
LINGO1 interacts with ST14 (BioGRID) [PMID 33961781]; TNFRSF19 (BIND) [PMID 15694322]; TRIM27 (IntAct/BioGRID) [PMID 25416956].
LINGO1 is in a complex with NGFR (CORUM) [PMID 14966521]; RTN4R (CORUM) [PMID 14966521, 15694322, 17239012]; TNFRSF19 (CORUM) [PMID 15694322, 17239012].